Gene list: MP_ABNORMAL_VISCERAL_ENDODERM_MORPHOLOGY
Species: Mus musculus
Database: MSigDB 2026.2.Mm, Mammalian Phenotype Ontology
Description: any structural anomaly of the primitive endoderm-derived tissue which remains in contact with and surrounds the extra-embryonic ectoderm and the epiblast and provides signals for the differentiation and patterning of the epiblast; a small number of visceral endoderm cells also contribute to the endoderm of the embryonic gut
Exact source: MP:0011186

Members (63):
- Rybp (RING1 and YY1 binding protein)
- Pofut2 (protein O-fucosyltransferase 2)
- Brca1 (breast cancer 1, early onset)
- Pikfyve (phosphoinositide kinase, FYVE type zinc finger containing)
- Pknox1 (Pbx/knotted 1 homeobox)
- Cnbp (cellular nucleic acid binding protein)
- Chd1 (chromodomain helicase DNA binding protein 1)
- Nr5a2 (nuclear receptor subfamily 5, group A, member 2)
- Cripto (cripto, EGF-CFC family member)
- Rab7 (RAB7, member RAS oncogene family)
- Lama1 (laminin, alpha 1)
- Dhx9 (DExH-box helicase 9)
- Itgb1 (integrin beta 1 (fibronectin receptor beta))
- Nf2 (neurofibromin 2)
- Ctsl (cathepsin L)
- Serpinb5 (serine (or cysteine) peptidase inhibitor, clade B, member 5)
- Nodal (nodal growth differentiation factor)
- Adamts9 (ADAM metallopeptidase with thrombospondin type 1 motif 9)
- Qki (quaking, KH domain containing RNA binding)
- Dab2 (disabled 2, mitogen-responsive phosphoprotein)
- Htt (huntingtin)
- Amot (angiomotin)
- Tsg101 (tumor susceptibility gene 101)
- Pou2f1 (POU domain, class 2, transcription factor 1)
- Zfr (zinc finger RNA binding protein)
- Smad4 (SMAD family member 4)
- Plpp3 (phospholipid phosphatase 3)
- Smad2 (SMAD family member 2)
- Mapk1 (mitogen-activated protein kinase 1)
- Smad1 (SMAD family member 1)
- Fosl1 (fos-like antigen 1)
- Hhex (hematopoietically expressed homeobox)
- Hnf1b (HNF1 homeobox B)
- Fdxr (ferredoxin reductase)
- Gdf3 (growth differentiation factor 3)
- Bmpr1a (bone morphogenetic protein receptor, type 1A)
- Arf4 (ARF GTPase 4)
- Exosc1 (exosome component 1)
- Cubn (cubilin)
- Enpp2 (ectonucleotide pyrophosphatase/phosphodiesterase 2)
- Dad1 (defender against cell death 1)
- Rbm14 (RNA binding motif protein 14)
- Ino80 (INO80 complex subunit)
- Borcs6 (BLOC-1 related complex subunit 6)
- Acvr1 (activin A receptor, type 1)
- Zic3 (zinc finger protein of the cerebellum 3)
- Frs2 (fibroblast growth factor receptor substrate 2)
- Flrt3 (fibronectin leucine rich transmembrane protein 3)
- Cenpu (centromere protein U)
- Lamtor1 (late endosomal/lysosomal adaptor, MAPK and MTOR activator 1)
- Bptf (bromodomain PHD finger transcription factor)
- Dld (dihydrolipoamide dehydrogenase)
- Trim33 (tripartite motif-containing 33)
- Myh9 (myosin, heavy polypeptide 9, non-muscle)
- Pik3c3 (phosphatidylinositol 3-kinase catalytic subunit type 3)
- Apc (APC, WNT signaling pathway regulator)
- Vmp1 (vacuole membrane protein 1)
- Acvr1b (activin A receptor, type 1B)
- Gata6 (GATA binding protein 6)
- Mesd (mesoderm development LRP chaperone)
- Arc (activity regulated cytoskeletal-associated protein)
- Txnrd1 (thioredoxin reductase 1)
- Med12 (mediator complex subunit 12)
